Organism: Xenopus laevis
Source: Gene Ontology annotations
Aspect: molecular function
Evidence codes: IEA electronic annotation

Genes annotated directly: enables, IEA (5):
ppp3ca.L, ppp3ca.S, ppp3cb.L, ppp3cc.L, ppp3cc.S

GO term: calmodulin-dependent protein phosphatase activity
Catalysis of the reaction: protein serine/threonine phosphate + H2O = protein serine/threonine + phosphate, dependent on the presence of calcium-bound calmodulin.
Identifier: GO:0033192
Synonyms: calcium- and calmodulin-dependent protein phosphatase activity; calcium/calmodulin-dependent protein phosphatase activity
Parent terms: is a calcium-dependent protein serine/threonine phosphatase activity
